Organism: Homo sapiens
Source: Gene Ontology annotations
Aspect: biological process
Further genes annotated only to more specific terms: 988
Evidence codes: IBA biological aspect of ancestor; IDA direct assay; IEA electronic annotation; IEP expression pattern; IMP mutant phenotype; ISS sequence or structural similarity; NAS non-traceable author statement; TAS traceable author statement

Genes annotated directly (17):
- ASCL1 (achaete-scute family bHLH transcription factor 1): involved in, IDA PMID:19008346
- CACHD1 (cache domain containing 1): involved in, IMP PMID:38158856
- CLN5 (CLN5 lysosomal BMP synthase): involved in, IEP PMID:10992246
- ERCC6 (ERCC excision repair 6, chromatin remodeling factor): involved in, IMP PMID:24874740
- FTSJ1 (FtsJ RNA 2'-O-methyltransferase 1): involved in, IDA PMID:36720500
- HAP1 (huntingtin associated protein 1): involved in, IBA; IEA
- KAT8 (lysine acetyltransferase 8): involved in, IDA PMID:31794431; IEA
- LPAR1 (lysophosphatidic acid receptor 1): involved in, IBA; IEA
- MESP1 (mesoderm posterior bHLH transcription factor 1): involved in, IMP PMID:18297060
- NEUROD1 (neuronal differentiation 1): involved in, TAS PMID:8786144
- PCSK9 (proprotein convertase subtilisin/kexin type 9): involved in, IEA; ISS PMID:12552133
- PGBD1 (piggyBac transposable element derived 1): involved in, IMP PMID:36205081
- ROGDI (rogdi atypical leucine zipper): involved in, IMP PMID:22482807
- RYK (receptor like tyrosine kinase): involved in, NAS PMID:20004982
- VXN (vexin): involved in, IEA; ISS
- WDR62 (WD repeat domain 62): involved in, IMP PMID:20890278; IBA
- WNT2 (Wnt family member 2): involved in, TAS (occurs in dopaminergic neuron) PMID:24431302

Genes annotated directly: involved in, ISS (4):
SPOCK1, FAT4, RITA1, NR5A2

Genes annotated directly: involved in, IBA (37):
- FGF18 (fibroblast growth factor 18)
- BTBD3 (BTB domain containing 3)
- TACC2 (transforming acidic coiled-coil containing protein 2)
- FGF10 (fibroblast growth factor 10)
- FGF22 (fibroblast growth factor 22)
- FGF14 (fibroblast growth factor 14)
- FGF20 (fibroblast growth factor 20)
- FGF21 (fibroblast growth factor 21)
- TRAK2 (trafficking kinesin protein 2)
- OMP (olfactory marker protein)
- FGF4 (fibroblast growth factor 4)
- PRDM12 (PR/SET domain 12)
- FGF11 (fibroblast growth factor 11)
- TRAK1 (trafficking kinesin protein 1)
- FGF12 (fibroblast growth factor 12)
- DAGLA (diacylglycerol lipase alpha)
- CXCR4 (C-X-C motif chemokine receptor 4)
- FGF3 (fibroblast growth factor 3)
- FGF19 (fibroblast growth factor 19)
- DAGLB (diacylglycerol lipase beta)
- FGF23 (fibroblast growth factor 23)
- FGF13 (fibroblast growth factor 13)
- TACC3 (transforming acidic coiled-coil containing protein 3)
- FGF8 (fibroblast growth factor 8)
- BTBD6 (BTB domain containing 6)
- FGF5 (fibroblast growth factor 5)
- BTBD2 (BTB domain containing 2)
- FGF7 (fibroblast growth factor 7)
- FGF2 (fibroblast growth factor 2)
- HTT (huntingtin)
- TACC1 (transforming acidic coiled-coil containing protein 1)
- BTBD1 (BTB domain containing 1)
- FGF17 (fibroblast growth factor 17)
- FGF6 (fibroblast growth factor 6)
- FGF1 (fibroblast growth factor 1)
- FGF9 (fibroblast growth factor 9)
- FGF16 (fibroblast growth factor 16)

Genes annotated directly: involved in, ISS; IEA (6):
- CDK5RAP2 (CDK5 regulatory subunit associated protein 2)
- CHAC1 (ChaC glutathione specific gamma-glutamylcyclotransferase 1)
- DCHS1 (dachsous cadherin-related 1)
- EPHB1 (EPH receptor B1)
- NDUFS2 (NADH:ubiquinone oxidoreductase core subunit S2)
- NTN5 (netrin 5)

Genes annotated directly: involved in, IEA (15):
- KAT5 (lysine acetyltransferase 5)
- TBX2 (T-box transcription factor 2)
- NAV1 (neuron navigator 1)
- NAV2 (neuron navigator 2)
- NAV3 (neuron navigator 3)
- WNT5A (Wnt family member 5A)
- WNT1 (Wnt family member 1)
- MARCKS (myristoylated alanine rich protein kinase C substrate)
- SLC1A1 (solute carrier family 1 member 1)
- SIX1 (SIX homeobox 1)
- TUBA1A (tubulin alpha 1a)
- WNT3A (Wnt family member 3A)
- LEMD2 (LEM domain nuclear envelope protein 2)
- NKX6-1 (NK6 homeobox 1)
- CFH (complement factor H)

GO term: neurogenesis
Generation of cells within the nervous system.
Identifier: GO:0022008
Synonyms: nervous system cell generation
Parent terms: is a cell differentiation; part of nervous system development
Child terms with annotated genes: gliogenesis (172); generation of neurons (916)
